# Homologous DNA Pairing and Strand Exchange

Organism: Homo sapiens
Source: Harmonizome dataset Reactome Pathways 2024
Set type: pathway
Association: protein-pathway associations from curated pathways
Measurement: association by literature curation

Genes (43):
BRCA1, RAD1, ATRIP, TOPBP1, RAD50, RAD51D, RPA2, EXO1, RAD51, NBN, CHEK1, PALB2, RBBP8, ATR, DNA2, RFC2, WRN, HUS1, RAD9B, RAD51B, RPA1, RFC5, XRCC2, RAD51C, RFC3,
RMI1, RAD17, BRIP1, RPA3, TOP3A, MRE11, RMI2, BRCA2, XRCC3, RFC4, ATM, BLM, RAD51AP1, RHNO1, KAT5, SEM1, RAD9A, BARD1

Link: https://reactome.org/PathwayBrowser/#/R-HSA-5693579
